microRNA: hsa-miR-659-5p
Species: Homo sapiens
Database: DIANA-TarBase v9

Targets supported by HITS-CLIP (41):
ARMCX5, ATP2C1, ATP5MK, CALM1, CCND2, CDC42BPB, CHTOP, CKAP5, CNOT2, CPEB3, DPY19L3, ELP1, ENSG00000282034, ENSG00000285827, FARS2, FUBP1, H2AC15, HCFC2, HNRNPA3, INSIG1, KMT2A, LRRC7, MAP1B, MBTPS1, MYH10,
NCKAP5, NCOA6, PHF20L1, PKM, POGZ, PPP3CB, PSMD2, RLIM, RPL36, SCAF1, SETX, SRCAP, SS18, TAB3, ZBTB18, ZNF577
